actin cytoskeleton filament morphology variant WBPhenotype:0001354
Caenorhabditis elegans, WormEnrichr library Phenotypes WormBase 2018

Set type: genes associated with a phenotype

Genes (22):
- 21ur-12336 (ncRNA)
- 21ur-14503 (ncRNA)
- 21ur-2256 (ncRNA)
- 21ur-2705 (ncRNA)
- 21ur-6217 (ncRNA)
- 21ur-6759 (ncRNA)
- 21ur-7052 (ncRNA)
- 21ur-9109 (ncRNA)
- apy-1 (Apyrase apy-1)
- arx-7 (Actin-related protein 2/3 complex subunit 5)
- dlg-1 (Disks large homolog 1)
- dyn-1 (Dynamin)
- eps-8 (SAM domain-containing protein;SH3 domain-containing protein)
- F12F6.20 (ncRNA)
- ketn-1 (Kettin homolog)
- let-413 (PDZ domain-containing protein;Protein Scribble homolog let-413)
- lev-11 (Levamisole resistant protein 11;Tropomyosin;Tropomyosin isoforms a/b/d/f;Tropomyosin isoforms c/e)
- pign-1 (GPI ethanolamine phosphate transferase 1)
- rib-1 (Exostosin-1 homolog)
- unc-94 (Tropomodulin)
- Y57G11C.t1 (tRNA-His)
- Y71F9AL.6 (Protein PBN1)
